Organism: Homo sapiens
Source: Harmonizome dataset GO Cellular Component Annotations 2023
Set type: cellular component
Association: gene-cellular component associations from curated gene annotations
Measurement: association by literature curation

Genes (5):
- PSMA8 (proteasome 20S subunit alpha 8)
- PSMB10 (proteasome 20S subunit beta 10)
- PSMB8 (proteasome 20S subunit beta 8)
- PSMB9 (proteasome 20S subunit beta 9)
- PSME4 (proteasome activator subunit 4)

Gene set: spermatoproteasome complex
A proteasome specifically found in mammalian testis. Contains the proteasome activator PA200 in the regulatory particle, and beta1i, beta2i, beta5i and/or alpha4s in the core (20S) subunit. Beta1i, beta2i and beta5i are inducible catalytic subunits, closely related to beta1, beta2 and beta5. Alpha4s is a sperm-specific 20S subunit, but unlike other alternative 20S subunits alpha4s lies in the outer alpha-ring and lacks catalytic activity. (Gene Ontology, GO_1990111)
Link: http://amigo.geneontology.org/amigo/term/GO:1990111
